Organism: Gallus gallus
Source: Gene Ontology annotations
Aspect: cellular component
Evidence codes: IBA biological aspect of ancestor; IEA electronic annotation

Genes annotated directly: part of, IEA; IBA (4):
ENO1, ENO2, ENO3, ENO4

GO term: phosphopyruvate hydratase complex
A multimeric enzyme complex, usually a dimer or an octamer, that catalyzes the conversion of 2-phospho-D-glycerate to phosphoenolpyruvate and water.
Identifier: GO:0000015
Synonyms: enolase complex
Parent terms: is a catalytic complex; part of cytosol
